mmu-miR-7b-3p
Mus musculus, DIANA-TarBase v9

Targets supported by HITS-CLIP (2):
Rtraf Tmem123
